Transcription factor: Atf2 (activating transcription factor 2) (part 1 of 3)
Species: Mus musculus
Database: TFLink, small- and large-scale evidence

Targets (7504):
1110004F10Rik, 1700001O22Rik, 1700012A03Rik, 1700018B08Rik, 1700019A02Rik, 1700029H14Rik, 1700056E22Rik, 1700064H15Rik, 1700109H08Rik, 1810010H24Rik, 1810024B03Rik, 1810062G17Rik, 2010109A12Rik, 2210016L21Rik, 2310022A10Rik, 2310057M21Rik, 2410002F23Rik, 2610021A01Rik, 2700049A03Rik, 2810021J22Rik, 3110070M22Rik, 3110082J24Rik, 4930442H23Rik, 4930447C04Rik, 4930503L19Rik,
4930522L14Rik, 4930524J08Rik, 4930553M12Rik, 4930558K02Rik, 4930583I09Rik, 4933415A04Rik, 4933424G06Rik, 4933427D14Rik, 4933430I17Rik, 5730596B20Rik, 6030452D12Rik, 6430548M08Rik, 6430550D23Rik, 9130213A22Rik, 9430015G10Rik, 9530068E07Rik, 9930022D16Rik, A330017A19Rik, A530016L24Rik, A630023A22Rik, A730049H05Rik, A730061H03Rik, A830005F24Rik, A930033H14Rik, Aaas,
Aacs, Aak1, Aamdc, Aamp, Aanat, Aar2, Aars1, Aars2, Aarsd1, Aasdh, Aasdhppt, AB124611, Abat, Abca1, Abca12, Abca8b, Abcb11, Abcb1b, Abcb6, Abcb7, Abcb8, Abcc10, Abcc12, Abcc2, Abcc5,
Abcd2, Abcd3, Abcd4, Abce1, Abcf2, Abcf3, Abcg2, Abcg4, Abhd11, Abhd13, Abhd14a, Abhd14b, Abhd15, Abhd16b, Abhd17a, Abhd17b, Abhd18, Abhd2, Abhd3, Abhd4, Abhd5, Abi1, Abi3bp, Abitram, Abl1,
Ablim1, Ablim2, Abr, Abraxas1, Abt1, Abtb1, Acaa1a, Acaa2, Acaca, Acacb, Acad10, Acad8, Acad9, Acadm, Acads, Acadsb, Acat2, Acat3, Acbd3, Acbd4, Acbd5, Acbd6, Accs, Acd, Acer3,
Acin1, Ackr4, Acly, Aco2, Acot1, Acot11, Acot2, Acot4, Acot5, Acot6, Acot7, Acot8, Acot9, Acox1, Acox2, Acox3, Acp2, Acp6, Acsf2, Acsf3, Acsl1, Acsl4, Acsl5, Acsl6, Acss2,
Acta2, Actg1, Actl6a, Actn3, Actn4, Actr10, Actr1a, Actr1b, Actr3, Actr3b, Actr5, Actr6, Actr8, Acvr2b, Acy1, Acy3, Adam17, Adam19, Adam32, Adam5, Adam8, Adam9, Adamts1, Adamts10, Adamts12,
Adamts5, Adamts6, Adamts9, Adamtsl2, Adamtsl4, Adar, Adat1, Adck1, Adck2, Adck5, Adcy10, Adcy3, Adcy6, Adcy7, Adcyap1r1, Add1, Add3, Adgrd1, Adgrg5, Adgrg7, Adgrl1, Adgrl2, Adh5, Adh7, Adhfe1,
Adi1, Adig, Adipoq, Adipor1, Adipor2, Adk, Adm, Adnp, Adnp2, Ado, Adpgk, Adprm, Adprs, Adra1d, Adrm1, Adsl, Adss2, Adtrp, Aebp2, Aen, Afap1l2, Afdn, Aff1, Aff4, Afg1l,
Afmid, Aftph, Aga, Agap1, Agap2, Agap3, Agbl3, Agbl5, Agfg2, Aggf1, Agk, Agl, Ago1, Ago3, Agpat2, Agpat4, Agrn, Agt, Agtpbp1, Agtr1a, Agxt, Ahctf1, Ahcy, Ahcyl1, Ahcyl2,
Ahi1, Ahnak, Ahsa1, Ahsa2, AI987944, Aicda, Aida, Aifm1, Aifm2, Aifm3, Aim2, Aimp1, Aimp2, Airim, Ajuba, Ak1, Ak4, Ak6, Ak8, Ak9, Akap10, Akap11, Akap13, Akap6, Akap7,
Akap8, Akap8l, Akap9, Akirin1, Akirin2, Aknad1, Akr1a1, Akr1b1, Akr1b7, Akr1b8, Akr1c18, Akr1d1, Akr1e1, Akt1s1, Akt2, Aktip, Alad, Alas1, Alas2, Alcam, Aldh18a1, Aldh1a7, Aldh1l1, Aldh1l2, Aldh2,
Aldh3a2, Aldh3b2, Aldh6a1, Aldh7a1, Aldh9a1, Aldoa, Alg1, Alg10, Alg11, Alg12, Alg14, Alg2, Alg3, Alg6, Alg8, Alg9, Alk, Alkbh1, Alkbh3, Alkbh4, Alkbh5, Alkbh7, Alkbh8, Alms1, Aloxe3,
Alpk1, Alpl, Als2, Als2cl, Alyref, Alyref2, Amacr, Ambra1, Amd1, Ammecr1l, Amotl1, Amotl2, Ampd1, Ampd2, Ampd3, Amy1, Amz1, Amz2, Anapc1, Anapc10, Anapc13, Anapc15, Anapc16, Anapc2, Anapc4,
Anapc5, Anapc7, Ang, Angel1, Angel2, Angpt1, Angptl1, Angptl2, Angptl8, Ank1, Ankdd1b, Ankef1, Ankfy1, Ankhd1, Ankib1, Ankle1, Ankmy1, Ankmy2, Ankra2, Ankrd1, Ankrd10, Ankrd13a, Ankrd13b, Ankrd13c, Ankrd16,
Ankrd17, Ankrd2, Ankrd23, Ankrd24, Ankrd26, Ankrd37, Ankrd40, Ankrd42, Ankrd44, Ankrd54, Ankrd65, Anks3, Ankzf1, Ano3, Anp32e, Antkmt, Antxr1, Antxr2, Anxa1, Anxa2, Anxa5, Anxa9, Aoc1, Aoc3, Aox1,
Ap1ar, Ap1b1, Ap1g1, Ap1m1, Ap1s1, Ap1s2, Ap2a1, Ap2b1, Ap2m1, Ap2s1, Ap3d1, Ap3m1, Ap3s1, Ap3s2, Ap4e1, Ap4m1, Ap5s1, Ap5z1, Apaf1, Apba1, Apba3, Apbb2, Apbb3, Apc, Apc2,
Apex1, Aph1a, Aph1b, Api5, Aplf, Apmap, Apoa2, Apob, Apobec1, Apobr, Apod, Apol6, Apon, Apoo, Apool, Appbp2, Appl2, Aptx, Aqp3, Aqp7, Aqp8, Aqr, Araf, Arap1, Arb2a,
Arcn1, Arel1, Arf1, Arf2, Arf4, Arfgap1, Arfgap2, Arfgap3, Arfip2, Arfrp1, Arglu1, Arhgap1, Arhgap11a, Arhgap12, Arhgap18, Arhgap19, Arhgap21, Arhgap22, Arhgap23, Arhgap24, Arhgap25, Arhgap26, Arhgap27, Arhgap28, Arhgap31,
Arhgap35, Arhgap36, Arhgdib, Arhgef1, Arhgef10l, Arhgef12, Arhgef17, Arhgef18, Arhgef2, Arhgef25, Arhgef39, Arhgef40, Arhgef7, Arid1a, Arid1b, Arid3b, Arid4a, Arid4b, Arih1, Arih2, Ark2c, Ark2n, Arl1, Arl14, Arl14ep,
Arl15, Arl16, Arl2, Arl4a, Arl4d, Arl5a, Arl5b, Arl6, Arl6ip1, Arl6ip4, Arl6ip5, Arl8a, Arl8b, Armc1, Armc2, Armc6, Armc8, Armc9, Armcx3, Armcx4, Armcx5, Armh1, Armh3, Arnt, Arpc1a,
Arpc3, Arpc4, Arpc5, Arpc5l, Arpin, Arrb1, Arrdc3, Arrdc4, Arsa, Arsg, Arsk, Art3, Asap1, Asb1, Asb13, Asb15, Asb16, Asb3, Asb5, Asb6, Asb7, Asb8, Ascc3, Ascl5, Asf1b,
Ash2l, Asic3, Asl, Asns, Asnsd1, Asph, Asphd2, Aspscr1, Asrgl1, Ass1, Aste1, Asxl1, Asxl2, Atad1, Atad2, Atad2b, Ate1, Atf2, Atf3, Atf4, Atf5, Atf6, Atf7ip, Atg10, Atg101,
Atg12, Atg13, Atg14, Atg16l1, Atg16l2, Atg2a, Atg2b, Atg3, Atg4a, Atg5, Atg7, Atg9a, Atg9b, Atic, Atl2, Atl3, Atm, Atosa, Atosb, Atp10d, Atp13a3, Atp1a1, Atp1a3, Atp1b2, Atp2b2,
Atp2b4, Atp2c1, Atp5f1a, Atp5f1b, Atp5f1c, Atp5f1d, Atp5if1, Atp5mc1, Atp5mc2, Atp5mc3, Atp5me, Atp5mf, Atp5mk, Atp5pb, Atp5pd, Atp5pf, Atp5po, Atp6v0a1, Atp6v0b, Atp6v0c, Atp6v0d1, Atp6v1a, Atp6v1b2, Atp6v1d, Atp6v1f,
Atp6v1h, Atp7a, Atp7b, Atp8b3, Atp8b4, Atp9b, Atpaf1, Atpsckmt, Atraid, Atrip, Atrx, Atxn1, Atxn1l, Atxn2, Atxn2l, Atxn7l1, Atxn7l2, Atxn7l3, Atxn7l3b, AU040320, AU041133, Aup1, Aurka, Aurkb, Avpi1,
Avpr1b, AW146154, AW554918, Axdnd1, Axin1, Axl, Azi2, Azin1, B130006D01Rik, B230217C12Rik, B230307C23Rik, B3galnt2, B3galt6, B3gat1, B3gat3, B3gnt2, B3gnt9, B4galnt3, B4galt3, B4galt5, B4gat1, B9d1, Baalc, Babam2, Bace1,
Bach2, Bag1, Bag2, Bag3, Baiap2l1, Baiap3, Bak1, Banf1, Banp, Bap1, Batf, Batf2, Baz1b, Baz2b, BB014433, Bbc3, Bbip1, Bbox1, Bbs1, Bbs10, Bbs5, Bbx, BC024978, BC025920, BC029722,
BC049762, Bcas2, Bcat2, Bccip, Bcl10, Bcl2l1, Bcl2l11, Bcl2l2, Bcl3, Bcl6, Bcl7a, Bcl7b, Bcl7c, Bcs1l, Bdh1, Bdkrb1, Bdkrb2, Becn1, Bend6, Bet1, Bet1l, Bglap3, Bgn, Bicd2, Bicdl1,
Bicral, Bin3, Birc2, Birc5, Birc6, Blcap, Blmh, Bloc1s1, Bloc1s2, Bloc1s4, Bloc1s5, Bloc1s6, Bltp3b, Blvra, Blzf1, Bmf, Bmp2k, Bmp3, Bms1, Bmx, Bnc2, Bnip1, Bnip2, Bnip3l, Boc,
Bod1, Bod1l, Bola1, Bola2, Borcs6, Borcs7, Borcs8, Bpgm, Bpifa1, Bpnt1, Bpnt2, Bptf, Braf, Brap, Brat1, Brca1, Brca2, Brd1, Brd10, Brd3, Brd4, Brdt, Brf2, Brip1, Brix1,
Brk1, Brme1, Brms1, Brms1l, Brox, Brpf1, Brwd3, Bscl2, Bsdc1, Bst1, Bst2, Btaf1, Btbd1, Btbd19, Btbd7, Btbd8, Btbd9, Btd, Btf3, Btf3l4, Btg1, Btg2, Btn1a1, Btnl10, Btrc,
Bub1, Bub1b, Bub3, Bud13, Bud23, Bud31, Bysl, Bzw1, Bzw2, C1d, C1galt1c1, C1qtnf2, C1qtnf5, C1ra, C1rb, C1rl, C2cd2l, C2cd3, C2cd4b, C2cd5, C3, C8g, C9, Ca11, Ca4,
Ca5a, Ca7, Caap1, Cabin1, Cabyr, Cacfd1, Cacna1a, Cacna1c, Cacna1e, Cacna2d1, Cacna2d2, Cacnb2, Cacnb4, Cacng3, Cacul1, Cacybp, Cad, Cage1, Calcoco1, Calcrl, Cald1, Calhm3, Calhm5, Calhm6, Calm1,
Calm2, Calm3, Calml4, Caln1, Calr, Calr3, Calu, Caly, Camk1, Camk1d, Camk2b, Camk2d, Camkk2, Camkmt, Caml, Camp, Camsap2, Camta1, Cant1, Canx, Cap1, Capn10, Capn11, Capn15, Capn2,
Capn6, Caprin1, Caprin2, Capsl, Capza1, Capzb, Card19, Carf, Carhsp1, Carm1, Carnmt1, Cars1, Casc3, Casd1, Cask, Caskin2, Casp12, Casp16, Casp2, Casp6, Casp8, Casp8ap2, Casq1, Cass4, Cast,
Castor2, Cat, Catip, Catspere2, Catsperh, Cav1, Cav2, Cavin2, Cavin3, Cbarp, Cbfb, Cbl, Cblb, Cbr2, Cbr3, Cbr4, Cbx5, Cbx6, Cbx8, Cby3, Cc2d1a, Cc2d1b, Ccar1, Ccar2, Ccdc107,
Ccdc117, Ccdc12, Ccdc121rt3, Ccdc124, Ccdc127, Ccdc13, Ccdc136, Ccdc137, Ccdc138, Ccdc141, Ccdc146, Ccdc15, Ccdc150, Ccdc159, Ccdc162, Ccdc163, Ccdc167, Ccdc17, Ccdc171, Ccdc172, Ccdc174, Ccdc18, Ccdc187, Ccdc191, Ccdc192,
Ccdc22, Ccdc28a, Ccdc32, Ccdc34, Ccdc38, Ccdc40, Ccdc42, Ccdc47, Ccdc50, Ccdc57, Ccdc59, Ccdc6, Ccdc62, Ccdc63, Ccdc70, Ccdc73, Ccdc74a, Ccdc77, Ccdc80, Ccdc83, Ccdc85b, Ccdc86, Ccdc87, Ccdc88a, Ccdc90b,
Ccdc92, Ccdc97, Ccdc9b, Ccin, Ccl2, Ccl25, Ccl7, Ccm2, Ccn1, Ccn2, Ccn4, Ccn5, Ccna2, Ccnc, Ccnd1, Ccnd2, Ccnd3, Ccndbp1, Ccne2, Ccnf, Ccng1, Ccng2, Ccnh, Ccni, Ccnk,
Ccnl1, Ccnl2, Ccno, Ccnt1, Ccnt2, Ccny, Ccnyl1, Ccp110, Ccr1, Ccr4, Ccs, Ccsap, Cct2, Cct3, Cct4, Cct5, Cct6b, Cct8, Ccz1, Cd109, Cd151, Cd164, Cd2ap, Cd2bp2, Cd36,
Cd37, Cd44, Cd59a, Cd6, Cd63, Cd74, Cd80, Cd9, Cda, Cdadc1, Cdan1, Cdc123, Cdc14a, Cdc14b, Cdc16, Cdc20, Cdc26, Cdc27, Cdc37l1, Cdc40, Cdc42, Cdc42bpb, Cdc42ep2, Cdc42ep4, Cdc42se1,
Cdc42se2, Cdc50a, Cdc5l, Cdc6, Cdc7, Cdc73, Cdca2, Cdca3, Cdca5, Cdca7, Cdca8, Cdh24, Cdin1, Cdip1, Cdipt, Cdiptos, Cdk10, Cdk11b, Cdk12, Cdk14, Cdk16, Cdk19, Cdk2ap1, Cdk4, Cdk5,
Cdk5rap1, Cdk5rap2, Cdk5rap3, Cdk6, Cdk8, Cdkal1, Cdkl2, Cdkl3, Cdkl5, Cdkn1b, Cdkn2a, Cdkn2b, Cdkn3, Cdnf, Cdo1, Cdon, Cdr2, Cdv3, Cebpa, Cebpg, Cebpz, Cebpzos, Celf2, Celf6, Cemip,
Cenatac, Cenpc1, Cenpe, Cenph, Cenpl, Cenpn, Cenpo, Cenpp, Cenpt, Cenpu, Cenpw, Cep104, Cep120, Cep128, Cep131, Cep152, Cep162, Cep164, Cep170, Cep19, Cep290, Cep295nl, Cep350, Cep41, Cep55,
Cep57, Cep57l1, Cep63, Cep83, Cep85, Cep89, Cep95, Cep97, Cept1, Cer1, Cercam, Cerkl, Cers1, Cers2, Cert1, Ces1a, Cetn3, Cfap119, Cfap20, Cfap206, Cfap210, Cfap251, Cfap298, Cfap45, Cfap46,
Cfap53, Cfap54, Cfap58, Cfap69, Cfap97d1, Cfd, Cfi, Cflar, Cggbp1, Cgref1, Cgrrf1, Ch25h, Chac1, Chac2, Chaf1a, Chaf1b, Chchd1, Chchd2, Chchd2l2, Chchd3, Chchd4, Chchd5, Chchd6, Chchd7, Chd1,
Chd2, Chd3, Chd6, Chd7, Chek1, Chek2, Cherp, Chfr, Chic2, Chid1, Chka, Chkb, Chmp1a, Chmp1b2, Chmp2a, Chmp2b, Chmp3, Chmp4b, Chmp5, Chmp7, Chn2, Chordc1, Chp1, Chpf, Chpf2,
Chpt1, Chrnb1, Chrnb2, Chrng, Chst11, Chst4, Chtf18, Chtf8, Chtop, Chuk, Ciao1, Ciao2a, Ciao2b, Ciao3, Ciapin1, Ciart, Cib3, Cib4, Cic, Cideb, Cidec, Cilk1, Cimip3, Cinp, Cip2a,
Cipc, Cirbp, Cirsr, Cisd2, Cish, Cit, Cited2, Ciz1, Ckap2, Ckap2l, Clasp1, Clba1, Clca3a1, Clcn2, Clcn3, Clcn4, Clcn5, Cldn12, Cldn14, Cldn15, Cldn16, Cldn2, Cldn6, Cldnd1, Clec16a,
Clec1a, Clec2d, Clic4, Clip1, Clip4, Clk1, Clk2, Clk3, Clk4, Cln3, Cln8, Clns1a, Clock, Clp1, Clpb, Clpp, Clptm1, Clptm1l, Clpx, Clstn3, Clta, Cltb, Cltc, Clu, Cluh,
Clvs1, Cmas, Cmbl, Cmc1, Cmc2, Cmip, Cmss1, Cmtm1, Cmtr1, Cmtr2, Cndp2, Cnep1r1, Cngb1, Cnih4, Cnksr3, Cnn2, Cnn3, Cnnm2, Cnot1, Cnot10, Cnot12, Cnot3, Cnot4, Cnot6l, Cnot7,
Cnot8, Cnot9, Cnppd1, Cnpy4, Cnst, Cntd1, Cntn1, Cntnap2, Cntnap4, Cntrl, Cntrob, Coa4, Coa5, Coa7, Coasy, Cobll1, Cog1, Cog3, Cog4, Cog5, Cog6, Cog8, Col12a1, Col15a1, Col17a1,
Col18a1, Col1a1, Col1a2, Col26a1, Col27a1, Col4a2, Col6a1, Col6a3, Col6a5, Col7a1, Col9a3, Colgalt1, Colq, Commd1, Commd2, Commd4, Commd5, Commd6, Commd9, Comtd1, Copb2, Cope, Copg1, Copg2, Coprs,
Cops2, Cops4, Cops5, Cops6, Cops7a, Cops7b, Cops8, Cops9, Copz1, Copz2, Coq10b, Coq2, Coq4, Coq5, Coq6, Coq7, Coq8b, Coq9, Coro1a, Coro1c, Coro2a, Coro2b, Coro7, Cox10, Cox11,
Cox14, Cox15, Cox16, Cox17, Cox18, Cox19, Cox20, Cox5b, Cox5b-ps, Cox6a1, Cox6b1, Cox6c, Cox7a2, Cox7b, Cox7c, Cox8a, Coxfa4, Cp, Cpa4, Cpap, Cpd, Cpe, Cpeb1, Cpeb2, Cpeb3,
Cped1, Cplane2, Cplx4, Cpne1, Cpne2, Cpped1, Cpsf1, Cpsf3, Cpsf4, Cpsf6, Cpsf7, Cpt1c, Cpxm1, Cr1l, Cradd, Cramp1, Crat, Crbn, Creb3, Creb3l1, Creb3l2, Creb5, Crebl2, Crebzf, Creld1,
Creld2, Crem, Crhr1, Cript, Crisp2, Crispld2, Crkl, Crlf2, Crls1, Crocc, Crot, Crppa, Crtap, Crtc1, Crtc2, Cry1, Crybb1, Crybg2, Cryge, Crygn, Cryz, Cryzl1, Cs, Csad, Csde1,
Cse1l, Csf1, Csgalnact1, Csgalnact2, Csnk1d, Csnk1e, Csnk1g1, Csnk1g2, Csnk1g3, Csnk2a1, Cspg4b, Cspp1, Csrp1, Csrp2, Cst3, Cstdc2, Cstf2, Cstf2t, Cstf3, Ctbp1, Ctbp2, Ctc1, Ctdp1, Ctdsp1, Ctdspl2,
Ctf1, Cth, Ctif, Ctla2a, Ctla2b, Ctnna3, Ctnnal1, Ctnnbl1, Ctnnd1, Ctps1, Ctps2, Cts6, Ctsa, Ctsc, Ctsd, Ctsl, Cttn, Cttnbp2nl, Ctu1, Ctu2, Cul1, Cul3, Cul4a, Cul4b, Cul7,
Cuta, Cutc, Cux1, Cux2, Cuzd1, Cwc15, Cwc22, Cwc25, Cwc27, Cwf19l1, Cwf19l2, Cx3cl1, Cxcl1, Cxcl10, Cxcl12, Cxxc1, Cxxc4, Cyb561, Cyb561a3, Cyb561d2, Cyb5a, Cyb5b, Cyb5d1, Cyb5d2, Cyb5r4,
Cybb, Cybc1, Cycs, Cyfip1, Cyp2ab1, Cyp4f13, Cyp4f16, Cyp4v3, Cyp51, Cys1, Cysrt1, Cystm1, Cyth1, Cyth3, Cytip, Czib, D030025P21Rik, D16Ertd472e, D1Pas1, D2hgdh, D3Ertd751e, D430041D05Rik, D5Ertd579e, D630036H23Rik, D630039A03Rik,
D630045J12Rik, D8Ertd738e, Daam1, Daam2, Dab2, Dab2ip, Dad1, Dag1, Dalrd3, Dap, Dap3, Dapk3, Dars1, Dars2, Dazap1, Dazap2, Dbil5, Dbn1, Dbnl, Dbp, Dbr1, Dcaf1, Dcaf10, Dcaf11, Dcaf13,
Dcaf15, Dcaf17, Dcaf4, Dcaf6, Dcaf8, Dcakd, Dcbld1, Dcbld2, Dck, Dclk1, Dclre1a, Dcn, Dcp1a, Dcph1, Dcst1, Dctn1, Dctn2, Dctn3, Dctn4, Dctn5, Dctn6, Dctpp1, Dcun1d1, Dcun1d3, Dcun1d4,
Dcun1d5, Dcxr, Dda1, Ddb1, Ddb2, Ddc, Ddhd1, Ddi2, Ddias, Ddit3, Ddost, Ddr2, Ddrgk1, Ddx10, Ddx17, Ddx18, Ddx19a, Ddx19b, Ddx20, Ddx21, Ddx23, Ddx24, Ddx27, Ddx31, Ddx39a,
Ddx3x, Ddx41, Ddx42, Ddx46, Ddx47, Ddx49, Ddx51, Ddx52, Ddx54, Ddx55, Ddx56, Ddx59, Decr2, Dedd, Def8, Defb11, Defb21, Defb42, Defb45, Degs1, Dennd1b, Dennd2a, Dennd2b, Dennd2d, Dennd3,
Dennd4b, Dennd5a, Dennd6a, Dennd6b, Denr, Depdc5, Depp1, Derpc, Desi1, Desi2, Det1, Dffb, Dgat1, Dgkd, Dgkq, Dgkz, Dguok, Dhcr7, Dhdds, Dhodh, Dhps, Dhrs11, Dhrs13, Dhrs3, Dhrs7,
Dhrs7b, Dhrs9, Dhx29, Dhx30, Dhx32, Dhx35, Dhx36, Dhx37, Dhx38, Dhx40, Dhx58, Dhx8, Diaph1, Diaph3, Dido1, Dimt1, Dip2b, Dip2c, Dis3, Dis3l, Dis3l2, Dlc1, Dld, Dlec1, Dlg1,
Dlg2, Dlg5, Dlst, Dlx1, Dlx2, Dlx4, Dmac1, Dmac2, Dmap1, Dmtf1, Dmxl2, Dnaaf10, Dnaaf5, Dnaaf6, Dnah12, Dnah6, Dnah7b, Dnai3, Dnai7, Dnaja1, Dnaja2, Dnaja3, Dnajb11, Dnajb12, Dnajb2,
Dnajb4, Dnajb5, Dnajb6, Dnajb8, Dnajb9, Dnajc1, Dnajc11, Dnajc17, Dnajc19, Dnajc2, Dnajc21, Dnajc22, Dnajc24, Dnajc25, Dnajc27, Dnajc3, Dnajc30, Dnajc5g, Dnajc7, Dnal4, Dnase1l1, Dnhd1, Dnlz, Dnm1, Dnm3,
Dnmt3a, Dnmt3l, Dnpep, Dnttip1, Dnttip2, Dohh, Dolk, Dolpp1, Dop1b, Dpagt1, Dpcd, Dpep1, Dpep2, Dpf2, Dpf3, Dph1, Dph2, Dph3, Dph5, Dph6, Dpm1, Dpm2, Dpm3, Dpp8, Dpp9,
Dpy19l4, Dpy30, Dqx1, Dr1, Dram2, Drap1, Drc1, Drc10, Drc11, Drc3, Drc8, Drd1, Drg2, Drosha, Drp2, Dsn1, Dst, Dstn, Dstyk, Dtd1, Dtl, Dtnb, Dtwd1, Dtwd2, Dtx1,
Dtx2, Dtx3, Dtx4, Dtymk, Duoxa1, Dus1l, Dus2, Dus4l, Dusp1, Dusp10, Dusp11, Dusp12, Dusp14, Dusp16, Dusp23, Dusp3, Dusp4, Dusp6, Dusp7, Dusp8, Dux, Dvl1, Dync1h1, Dync1i2, Dync1li2,
Dync2h1, Dync2li1, Dynll1, Dynlrb1, Dynlt1, Dynlt2b, Dynlt3, Dynlt4, Dyrk3, Dysf, Dzank1, Dzip3, E030018B13Rik, E2f1, E2f2, E2f3, E2f4, E4f1, Eaf1, Eaf2, Eapp, Ebag9, Ebf1, Ebf3, Ebp,
Ecd, Ece2, Ech1, Echdc2, Echdc3, Echs1, Eci1, Eci2, Ecm1, Ect2, Ect2l, Edc3, Edc4, Edem3, Edrf1, Eed, Eef1a1, Eef1akmt1, Eef1akmt2, Eef1akmt3, Eef1akmt4, Eef1b2, Eef1d, Eef1g, Eef2,
Eef2k, Eefsec, Efcab14, Efcab3, Efcab7, Efcab9, Efcc1, Efhd1, Efl1, Efr3a, Eftud2, Egf, Egfem1, Egfl7, Egfr, Egln2, Egr1, Egr2, Ehbp1, Ehd1, Ehd2, Ehd4, Eid1, Eid2b, Eif1,
Eif1ad, Eif1ax, Eif2ak1, Eif2ak3, Eif2ak4, Eif2b1, Eif2b2, Eif2b3, Eif2b4, Eif2b5, Eif2s1, Eif2s2, Eif2s3x, Eif3c, Eif3d, Eif3e, Eif3f, Eif3h, Eif3j2, Eif3l, Eif3m, Eif4a1, Eif4a2, Eif4b, Eif4e,
Eif4e2, Eif4ebp1, Eif4g1, Eif4g2, Eif4g3, Eif4h, Eif5, Eif5b, Eif6, Eipr1, Elac2, Elapor1, Elavl1, Elavl2, Elavl4, Elf3, Elf4, Elk3, Ell, Ell2, Elmo2, Elmo3, Elmod2, Elmod3, Eln,
Eloa, Elob, Eloc, Elovl1, Elovl3, Elovl5, Elp1, Elp2, Elp3, Elp4, Emc10, Emc2, Emc3, Emc4, Emc7, Emc9, Emd, Emg1, Emilin1, Emilin2, Eml3, Eml4, Eml6, Emp1, Emp3,
Emsy, Emx2, Enah, Endov, Eng, Enkd1, Eno2, Enoph1, Enox2, Enpp3, Ensa, Entpd1, Entpd2, Entpd5, Entpd6, Entpd7, Entr1, Entrep3, Eny2, Eogt, Ep300, Ep400, Epb41, Epb41l1, Epb41l4b,
Epb42, Epc1, Epdr1, Epha2, Ephb3, Ephb4, Ephb6, Ephx3, Epm2aip1, Epn1, Epn2, Epo, Eprs1, Eps15, Eps8, Epsti1, Eral1, Erc1, Ercc2, Ercc3, Ercc5, Ercc6l, Ercc6l2, Ereg, Erg28,
Ergic1, Ergic3, Erh, Eri3, Erlec1, Erlin1, Erlin2, Ermp1, Erp29, Erp44, Erv3, Esd, Esf1, Esm1, Espl1, Esr2, Esrra, Esrrg, Esyt1, Esyt2, Etf1, Etfa, Etfb, Etfdh, Etfrf1,
Etl4, Etnk1, Etv1, Etv3, Etv5, Eva1c, Evc, Evi5, Evi5l, Evl, Evx1, Ewsr1, Exd1, Exo1, Exoc1, Exoc2, Exoc4, Exoc5, Exosc1, Exosc2, Exosc3, Exosc4, Exosc7, Exosc9, Ext1,
Ext2, Eya1, Eya3, Ezh1, Ezhip, F12, F3, Faah, Faap100, Faap20, Faap24, Fabp7, Fads1, Faf2, Fah, Fahd2a, Faim, Fam107a, Fam107b, Fam110a, Fam111a, Fam117a, Fam120b, Fam131a, Fam131b,
Fam133b, Fam149b, Fam161a, Fam161b, Fam162a, Fam168a, Fam169b, Fam174a, Fam174c, Fam180a, Fam185a, Fam193a, Fam193b, Fam20c, Fam216a, Fam219b, Fam220a, Fam221a, Fam227b, Fam228b, Fam229b, Fam234b, Fam25a, Fam32a, Fam3a,
Fam3c, Fam43a, Fam53a, Fam53b, Fam53c, Fam72a, Fam76a, Fam76b, Fam89b, Fam8a1, Fam90a1b, Fam98a, Fam98b, Fan1, Fanca, Fancc, Fancd2, Fancg, Fancm, Fank1, Far1, Farsa, Fas, Fastk, Fastkd1,
Fastkd2, Fastkd5, Fat1, Fau, Faxc, Fbf1, Fbh1, Fbl, Fblim1, Fbln5, Fbrsl1, Fbxl12, Fbxl14, Fbxl15, Fbxl17, Fbxl18, Fbxl19, Fbxl2, Fbxl3, Fbxl4, Fbxl6, Fbxl9, Fbxo10, Fbxo21, Fbxo24,
Fbxo25, Fbxo28, Fbxo32, Fbxo33, Fbxo34, Fbxo36, Fbxo38, Fbxo4, Fbxo45, Fbxo46, Fbxo47, Fbxo48, Fbxo9, Fbxw2, Fbxw4, Fbxw5, Fbxw7, Fbxw9, Fcf1, Fcgrt, Fcho2, Fchsd2, Fcor, Fcrl1, Fcsk,
Fdft1, Fdx1, Fdx2, Fdxacb1, Fdxr, Fech, Fem1a, Fem1b, Fen1, Fer1l4, Fermt1, Fez1, Ffar4, Fgd4, Fgd5, Fgf15, Fgf20, Fgf21, Fgf23, Fgf8, Fgfr1, Fgfr2, Fgfr3, Fgfrl1, Fggy,
Fgl2, Fh1, Fhip1b, Fhip2a, Fhip2b, Fhl2, Fhod3, Fibin, Fibp, Fig4, Fign, Fignl1, Filip1l, Fip1l1, Fis1, Fitm2, Fiz1, Fkbp15, Fkbp1a, Fkbp2, Fkbp3, Fkbp7, Fkbp9, Fkrp, Fktn,
Flad1, Flcn, Flna, Flrt3, Flt1, Flt3, Flt3l, Flvcr1, Flvcr2, Flywch1, Fmc1, Fmn1, Fmn2, Fmnl1, Fmnl2, Fmo4, Fn1, Fn3krp, Fnbp1, Fnbp4, Fndc3a, Fndc3b, Fndc7, Fntb, Focad,
Folr1, Fos, Fosb, Fosl2, Foxa3, Foxc1, Foxm1, Foxo1, Foxo3, Foxo4, Foxp1, Foxr1, Foxred1, Foxred2, Fpgs, Fpgt, Fra10ac1, Frat1, Frat2, Frem3, Frmd4a, Frmd6, Frmd8, Frrs1, Frs3,
Fry, Fryl, Fscn1, Fst, Fstl1, Fth1, Fthl17f, Ftl1, Fto, Ftsj1, Ftsj3, Fubp1, Fubp3, Fundc1, Fuom, Furin, Fus, Fut10, Fut8, Fyco1, Fyttd1, Fzd1, Fzd2, Fzd8, G3bp1,
G3bp2, Gaa, Gabarapl1, Gabarapl2, Gabpa, Gabpb1, Gabpb2, Gabrb3, Gad1, Gadd45a, Gadd45g, Gak, Galc, Gale, Galk2, Galns, Galnt11, Galnt13, Galnt15, Galnt3, Galnt4, Galnt7, Galnt9, Galntl5, Galt,
Gan, Ganab, Ganc, Gapdh, Gapvd1, Gar1, Garin1a, Garin1b, Garin5a, Garnl3, Gars1, Gas1, Gas2, Gas2l1, Gas2l2, Gas7, Gata3, Gata6, Gatad2a, Gatad2b, Gatb, Gatc, Gatd1, Gatd3a, Gbf1,
Gbp10, Gbp11, Gbp2, Gbp5, Gbp6, Gbp7, Gcc1, Gcc2, Gcdh, Gch1, Gcm2, Gcnt2, Gcsh, Gda, Gdap2, Gdf1, Gdf11, Gdf5, Gdf9, Gdi2, Gdnf, Gdpd5, Gem, Gemin2, Gemin4,
Gemin6, Gemin8, Get4, Gfap, Gfer, Gfi1b, Gfm1, Gfm2, Gfod2, Gfpt1, Gfra4, Gfus, Gga1, Gga3, Ggnbp1, Ggps1, Ggt5, Ggt6, Ggta1, Ghdc, Ghitm, Gid8, Gigyf2, Gin1, Ginm1,
Gins1, Gins2, Gins3, Gins4, Gipc2, Git2, Gjb4, Gk5, Gkap1, Gkn1, Gla, Glb1l, Glcci1, Glce, Gle1, Glg1, Gli1, Gli2, Gli3, Glis2, Glis3, Glo1, Glod4, Glp2r, Glrx2,
Glrx5, Gls, Glt28d2, Glt6d2, Glt8d2, Glud1, Glul, Glyctk, Glyr1, Gm10113, Gm10160, Gm10309, Gm10382, Gm10392, Gm10577, Gm10644, Gm10715, Gm10717, Gm10719, Gm10720, Gm10722, Gm10762, Gm10842, Gm10941, Gm10974,
Gm11060, Gm11077, Gm11096, Gm11168, Gm11175, Gm1123, Gm11939, Gm12258, Gm12728, Gm13547, Gm14137, Gm14325, Gm14326, Gm14410, Gm14412, Gm14569, Gm15737, Gm1587, Gm16253, Gm17268, Gm17304, Gm17349, Gm17482, Gm17535, Gm19426
